ZNF805 (zinc finger protein 805)
Homo sapiens, ChEA3 tissue library, skin

Content: genes co-expressed with the factor in samples of this tissue

Co-expressed genes (300):
CRYZP1, RP11-829H16.5, VWA8P1, RP11-552E4.3, TMEM62, CIMAP2, RP11-598P20.3, ZNF460, RLIM, AC019181.3, RPL9P3, KLHL11, MSS51, DDX6, CHRNA10, S100A5, AGBL3, RP5-1158E12.2, BDP1, SPAG9, RANBP2, MYNN, RELL1, RLF, RPSAP20,
RP11-445J14.1, RPL39P38, ZNF740, SCRN3, ARFGEF2, KIAA1614, GPR79P, HECTD1, AC096921.2, METTL21AP1, TASOR2, MTND4LP1, RNF169, RP1-130L23.1, TRIP12, HAPSTR1, RP11-17E4.1, PCDHB3, RP11-29O6.2, STAG1, ZNF274, SOCS6, ICE1, CEP350, EIF5A2,
CRYBG3, CFAP144P1, NUFIP2, YBX1P3, RP1-131F15.2, KMT5B, ABL2, JMJD1C, PKD1L1, VCPIP1, KRT18P55, LL0XNC01-116E7.5, FAT1, CHIC2, RP11-216N14.7, SUPT4H1P1, SETX, CEBPZ, PIK3C2A, RP11-627K11.3, ETF1, EDDM3CP, ASCC3, SMCR8, NRIP1,
TNPO1, TAOK1, AFF4, POMK, LTN1, UBE3C, LRBA, EIF2AK3, H1-2, SMCHD1, GNA13, PSD3, ARHGAP5, URB2, DIP2B, ZBED6, ZFYVE9, WDR7, NBAS, CEP192, MTO1, RPS20P31, ACAP2, RP11-384A12.1, WDFY3,
UHMK1, NUP98, MAP2K4, CLTC, SNX13, ACAT1, OR10AA1P, RIMBP3, PAFAH2, DIS3, PCNX1, SLC25A24, MED13, MACF1, RP11-674I16.1, COX7CP1, DKC1, ZBTB11, USPL1, RIF1, NCKAP1, H1-4, MALT1, RP11-613F22.6, RP11-767L7.2,
ARHGEF12, AC002366.3, ZBTB10, BLTP3B, PDHA1P1, ZNF417, PCNX4, SCAF8, H2BC4, USP25, H1-3, RP11-392O18.2, RP11-212D19.5, SACS, CYCSP40, AKAP13, CAPRIN1, MTCYBP4, ITGAV, AHNAK, PLCG2, FRMD3, FBXO28, BACH1, FAF2,
RC3H2, SUB1P1, ZNF267, PHF3, AVL9, RIC1, ZDHHC20, FTH1P24, RYKP1, H4C2, ZNF792, AHR, MAPK1, DENND4C, U51561.1, HNRNPA1P76, PDS5A, CHD8, OR2C3, NDUFS1, ZNF776, HERC1, TIPARP, SPG11, LNPEP,
XPO4, ZNF322, RNMT, H2BC5, ANKRD50, AHCTF1, RP11-635N19.2, RP3-522J7.5, EIF4B, H2AC17, BLTP1, SRGN, IPO7, H2AC20, POU5F1P5, MGAT5, ZNF551, RPL31P60, USP24, CNOT1, H4C8, ATP13A3, DYRK1A, TFRC, PTAR1,
RP11-62C3.8, ZNF644, SEBOX, RP11-239C9.1, SDHCP3, ANAPC1, RBM15, DMXL1, MARCKSL1P1, LRPPRC, MCCD1, MIB1, DYNC1H1, RP11-173A8.2, OGFRL1, UBR5, TRAPPC8, RP11-322D14.1, MCL1, ZNF699, ANO6, PRR14L, RP4-814D15.1, GLRX5, GIGYF2,
KLHL15, USP9X, CAND1, NRSN1, TMEM181, SLC2A3P4, BNIP3P24, SRMP2, H2AC8, SPDL1, RALGAPA1, RP11-508N12.3, AMBRA1, CYLD, H2BC3, PPIHP1, YJEFN3, RAPGEF5, UTRN, PTPN14, DENND4A, PICALM, H2BC8, FRYL, VIRMA,
NUDT19P4, RP11-631M21.7, QRSL1P3, SERPIND1, H3C2, H2BC7, SLC71A1, OSTCP8, DNAH1, SP3, ENTPD7, KRT8P29, ARHGAP10, AMD1, NSD1, POGK, FAM20B, GJA1P1, H2BC18, NDUFA3P2, AC109631.1, CDC42EP3P1, AC003989.4, DOCK1, ZBTB1,
AC096949.1, LHFPL2, AC098614.2, H1-6, OFCC1, RASSF8, MTMR12, PLLP, RP13-672B3.5, DOP1A, SF3B1, PPP1R1AP1, FNDC3A, STARD4, RP11-17G11.1, PDSS1P1, JAK1, GPR75, RIMBP3C, FCF1P8, PRELID1P3, NR2C2, KCTD20, ESYT2, UBA2
